Gene set: Positive Regulation of Developmental Growth (GO:0048639)
Species: Homo sapiens
Database: Enrichr library GO Biological Process 2026
Set type: genes annotated to a Gene Ontology biological process
Resource: http://www.geneontology.org/

Genes (57):
ACTN3, AGR2, AGRN, BCL11A, BDNF, CD36, CDH2, CDKL5, CPNE5, CPNE6, CPNE9, DLL1, GH1, GHR, GHRH, GHRHR, GHRL, GHSR, GOLGA4, IGF1, INSR, ISLR2, ITSN2, JUP, L1CAM,
LEP, LIMK1, MACF1, MAP3K13, MAPK1, MAPT, NACA, NEDD4L, NTN1, PLAA, PLCB1, POU4F2, PPIB, RASAL1, RIMS1, RIMS2, RNF157, RUFY3, SEMA4D, SEMA7A, SHTN1, SMURF1, SYT1, SYT17, SYT2,
SYT3, SYT4, TWF2, UNC13A, VIM, ZFYVE27, ZP3
